Disease: STRIATONIGRAL DEGENERATION, INFANTILE (disorder)
Species: Homo sapiens
Database: DisGeNET, all sources
UMLS: C0795996
Class: Disease or Syndrome

Score 0.3 or more (3):
NUP62 ADAR MT-ATP6

Score 0.1 to 0.3 (1):
- IL4I1 (interleukin 4 induced 1)

Score below 0.1, mostly text-mined (6):
- IFNG (interferon gamma)
- IL1B (interleukin 1 beta)
- IL1RN (interleukin 1 receptor antagonist)
- IL6 (interleukin 6)
- IL10 (interleukin 10)
- TNF (tumor necrosis factor)
